neurotransmitter receptor transport, endosome to plasma membrane
Homo sapiens, Gene Ontology annotations

The directed movement of neurotransmitter receptor from the endosome to the plasma membrane in transport vesicles.

Identifier: GO:0099639
Parent terms: is a neurotransmitter receptor transport to plasma membrane; is a endosome to plasma membrane protein transport
Child terms with annotated genes: neurotransmitter receptor transport, endosome to postsynaptic membrane (8)
Aspect: biological process
Evidence codes: IDA direct assay; IEA electronic annotation

Genes annotated directly (1):
- VPS35 (VPS35 retromer complex component): involved in, IDA (has input DRD1; positively regulates G protein-coupled dopamine receptor signaling pathway) PMID:27460146; IEA

Further genes annotated to more specific terms (7):
NSG1, LRRC7, RAB11A, GRIP1, SCRIB, RAB8A, GRIP2
